Organism: Homo sapiens
Source: KEA3, The Kinase Library library
Content: substrates predicted from peptide-array kinase motifs

Predicted substrates (61):
ADAM9 ANXA4 ARHGEF2 ASAP2 BCAR3 CAT CBARP CDH5 CLK3 CLMP DLG3 EGFR EIF3I ELP3 EPHA7 ERBIN FBXO11 GMPPA GTF2F2 IRS1 IRS4 ITGB4 KIF20A KMT5A LARP1
LPP MRPS27 N4BP3 NFATC1 NKRF NOLC1 OTUD7B PHB2 PIEZO1 PJA2 PLEKHA7 PLEKHN1 PLPPR4 PLXNB1 PRMT1 PRMT5 PTPN11 PTPRF RBM14 RFTN1 RPL31 SH2D3C STAM2 SYNPO2 THRB
TJP1 TNS1 TNS3 TRA2A TRPV4 TUBGCP5 UBASH3A UNG VIL1 WIPF2 ZNF143

Kinase: ROS (ROS proto-oncogene 1, receptor tyrosine kinase)
